SOBLIDOTIN
Homo sapiens, DGIdb

Targets (17):
- TNF (tumor necrosis factor): NCI
- TUBA4A (tubulin alpha 4a): inhibitor; ChEMBL
- TUBB2B (tubulin beta 2B class IIb): inhibitor; ChEMBL
- TUBB6 (tubulin beta 6 class V): inhibitor; ChEMBL
- TUBB8 (tubulin beta 8 class VIII): inhibitor; ChEMBL
- TUBB4A (tubulin beta 4A class IVa): inhibitor; ChEMBL
- TUBB4B (tubulin beta 4B class IVb): inhibitor; ChEMBL
- TUBB3 (tubulin beta 3 class III): inhibitor; ChEMBL
- TUBB2A (tubulin beta 2A class IIa): inhibitor; ChEMBL
- TUB (TUB bipartite transcription factor): TTD
- TUBA1C (tubulin alpha 1c): inhibitor; ChEMBL
- TUBA3C (tubulin alpha 3c): inhibitor; ChEMBL
- TUBA1B (tubulin alpha 1b): inhibitor; ChEMBL
- TUBB1 (tubulin beta 1 class VI): inhibitor; ChEMBL
- TUBA3E (tubulin alpha 3e): inhibitor; ChEMBL
- TUBB (tubulin beta class I): inhibitor; ChEMBL
- TUBA1A (tubulin alpha 1a): inhibitor; ChEMBL
